# jasmonic acid metabolic process

Organism: Arabidopsis thaliana
Source: Gene Ontology annotations
Aspect: biological process
Evidence codes: IBA biological aspect of ancestor; IDA direct assay; IMP mutant phenotype

The chemical reactions and pathways involving jasmonic acid, a fatty acid derivative with the formula (1R-(1 alpha, 2 beta(Z)))-3-oxo-2-(2-pentenyl)cyclopentaneacetic acid.

Genes annotated directly (7):
- CYP94B1 (cytochrome P450, family 94, subfamily B, polypeptide 1): involved in, IDA PMID:25210037; IBA
- ST2A (sulfotransferase 2A): acts upstream of or within, IDA PMID:12637544
- MES9 (methyl esterase 9): acts upstream of or within, IDA PMID:18467465 | involved in, IBA
- JAR1 (Auxin-responsive GH3 family protein): acts upstream of or within, IMP PMID:15258265; IDA PMID:22628555
- ILL6 (IAA-amino acid hydrolase ILR1-like 6): acts upstream of or within, IMP PMID:23943861 | involved in, IBA
- JMT (jasmonic acid carboxyl methyltransferase): acts upstream of or within, IDA PMID:11287667
- CYP94B3 (cytochrome P450, family 94, subfamily B, polypeptide 3): acts upstream of or within, IMP PMID:21576464 | involved in, IBA

Genes annotated directly: involved in, IBA (18):
ACL, MES1, MES10, MES11, MES12, MES13, MES14, MES15, MES16, MES17, MES18, MES19, MES3, MES4, MES5, MES6, MES7, MES8

Further genes annotated to more specific terms (26):
ACX1, AIM1, AOC1, AOC2, AOC3, AOC4, AOS, AT1G61850, AT1G70480, AT2G31690, AT4G05160, AT4G08850, AT5G44585, AT5G63380, DAD1, DGL, LOX1, LOX2, LOX3, LOX4, LOX6, OPCL1, OPR2, OPR3, PKT3,
SSI2

Identifier: GO:0009694
Synonyms: jasmonic acid metabolism
Parent terms: is a long-chain fatty acid metabolic process
Child terms with annotated genes: jasmonic acid biosynthetic process (27)
